parallel fiber
Danio rerio, ZFIN single-gene phenotypes, by affected structure or process

Portion of tissue that consists of axons of cerebellar granule cells that synapse onto Purkinje cell dendrites.

Identifier: ZFA:0001713
Synonyms: parallel fibers
Parent terms: is a anatomical entity; is a portion of tissue; part of molecular layer corpus cerebelli; part of molecular layer valvula cerebelli
Aspect: zebrafish anatomy

Genes whose perturbation gives this phenotype (1):
- arl13b (ARF like GTPase 13B): (axon development decreased process quality) AB + MO1-arl13b ZDB-PUB-200820-2; (axon development decreased process quality) arl13b<hi459Tg/hi459Tg> ZDB-PUB-200820-2
